GOCC_INNER_KINETOCHORE
Homo sapiens, MSigDB 2026.2.Hs, GO cellular component

inner kinetochore

Exact source: GO:0000939

Members (17):
CENPK, CENPW, CENPM, ITGB3BP, ORC2, CENPT, CENPN, CENPL, CENPU, CENPX, CENPH, CENPS, CENPI, CENPC, CENPQ, CENPO, CENPP
